Organism: Homo sapiens
Source: Harmonizome dataset CTD Gene-Chemical Interactions
Set type: chemical
Association: gene-chemical associations by manual literature curation
Measurement: association by literature curation

Genes (196):
ENPP3, SERPING1, CAT, UGT1A8, ARRB2, BAG3, TACR2, CASP3, SUCLG1, TH, OPRK1, PLAT, ICAM1, FBLIM1, KRT2, PRKCG, HINT1, PDCD5, GRIN2A, RAF1, PDYN, KRT1, TP53, POMC, YWHAE,
NFKBIA, PPIA, IL13, GAPDH, ADORA1, DRD2, KRT10, F7, MAPK3, ANXA6, COMT, UGT1A10, ADORA2A, ALB, PDK2, UGT2B7, PLCB1, GSK3B, KRT5, ARL6IP5, NTSR1, NCAM1, FOSB, HSPB1, PLCD1,
CRP, RGS17, TNF, GNAZ, CMBL, ECH1, VEGFA, GRIN2B, ART3, CCL5, CASP8, IL1B, UGT1A3, PER2, RAB3A, COQ9, EHD1, GRIK1, HSPE1, STAT3, EGR4, ACAT1, DPYSL3, VIM, SMPD1,
TACR1, IL6, FAS, CXCL1, KLF7, CCKBR, JUN, TRPV1, CRHR1, KRT33A, MAVS, SLC17A7, KRT8, CYP2D6, FGF2, NR3C1, BAX, MME, F2, FOS, ADCY1, HMOX2, GNAS, HRH2, CYCS,
ELK1, CREB1, CYBB, IL1RN, ATIC, DDAH2, TKT, GNAI2, CES2, CDKN1A, DPYSL2, TAC1, CX3CL1, PRL, HP, CAMK2A, CNBP, NDUFV2, LHB, UGT1A1, APOA1, APOB, MMP9, PPP1R1B, OPRD1,
DLG4, GH1, HSP90B1, GRIN1, OPRM1, MAPK1, CASP9, CSTB, PSMD2, TGFB1, PENK, APOE, STAT6, PSMA5, CHRM5, OXCT1, PRKG1, IL12B, RELA, NOS2, SLC25A46, UGT1A6, SEPTIN7, EML2, MAPK14,
PTGS2, PERM1, OPRL1, TLR4, SLC6A1, HTR1A, CCL8, CD9, UGT1A9, NOS1, BECN1, PRKCA, PDHB, AKT1, CCL2, CRYAB, DCXR, PDK1, SOD2, IL1A, PNOC, HSPA1A, IL12A, IDH3B, HMOX1,
ADCY8, CCL3, PDGFB, FH, USP15, CALCA, PLG, MARCKS, IL4, AKR1B1, SDHA, SMPX, SELL, GRIA1, BCL2, GFM1, PRKCB, TTR, BAK1, BCL2L11, FHL2

Gene list: Morphine
A morphinane alkaloid that is a highly potent opiate analgesic psychoactive drug. Morphine acts directly on the central nervous system (CNS) to relieve pain but has a high potential for addiction, with tolerance and both physical and psychological dependence developing rapidly. Morphine is the most abundant opiate found in Papaver somniferum (the opium poppy). (Chemical Entities of Biological Interest Ontology, CHEBI_17303)
Link: http://ctdbase.org/detail.go?type=chem&acc=D009020
